Cardiomyopathy Hypertrophic
Homo sapiens, miEAA, MNDR precursor

microRNAs (12):
hsa-mir-486-1, hsa-mir-451a, hsa-mir-509-1, hsa-mir-124-3, hsa-mir-203a, hsa-mir-1184-1, hsa-mir-663a, hsa-mir-371a, hsa-mir-664a, hsa-mir-1972-1, hsa-mir-124-2, hsa-mir-151a
